GeneRIF Biological Term Annotations
Organism: Homo sapiens
Source: Harmonizome
Statements describing functions of genes distilled from biomedical publications

AKR1B1, EGLN2, LHCGR, SAA1, STARD3 (lutea)
CDC25A, CDK6, E2F1 (mir449ab)
CDH1, IQGAP1, ITGB1, PPP2R1A (pp2aa)
ARAF, NODAL, SMAD2 (nodalsmad2)
SAA1, SAA2 (saa22)
CRYBB1, GJA3, GJA8 (pulverulent)
P2RX2, P2RX3, P2RX6 (p2x23)
IL1B, IL6, PIK3CG, TLR4, TNF (acanthamoeba)
F11, PRSS3 (benzamidine; A carboxamidine that is benzene carrying an amidino group. (Chemical Entities of Biological Interest Ontology, CHEBI_41033))
FKBP10, PLOD2 (bruck)
CHST14, PIN1 (adducted)
ATM, TP53 (pp53)
EGFR, EXOC5 (sec10)
PAFAH1B1, PAFAH1B2, PAFAH2, PLA2G7, PON1, PTGS2 (pafah)
ESR1, PRDM2 (p704)
ASL, ASS1, SLC25A13 (citrullinemia; An urea cycle disorder that involves the accumulation of ammonia in the blood. (Human Disease Ontology, DOID_9273))
ESR1, THRA (t594t)
AGTR1, AGTR2 (theh)
CYP2C19, CYP2C9 (voriconazole; A triazole-based antifungal agent used for the treatment of esophageal candidiasis, invasive pulmonary aspergillosis, and serious fungal infections caused by Scedosporium apiospermum and Fusarium spp. It is an inhibitor of cytochrome P450 2C9 (CYP2C9) and CYP3A4. (Chemical Entities of Biological Interest Ontology, CHEBI_10023))
ABI1, LRP1, PLAUR (macropinocytic)
PCNA, SMARCAL1, ZRANB3 (siod)
CPT2, ISCU, PGAM1 (myoglobinuria; Presence of myoglobin in the urine. (Human Phenotype Ontology, HP_0002913))
AHCY, IRF3, KLRC1 (sugges)
AKT2, MTOR, PPARG (sess)
HBB, IL10 (mosaics)
A2M, FGA, FGB, FOXO1, PAPPA, VCAM1 (aalpha)
CXCL12, KLRK1 (swarm)
AKT1, MAPK1, MAPK3 (parasitism; An interaction between two organisms living together in more or less intimate association in a relationship in which association is disadvantageous or destructive to one of the organisms. (Gene Ontology, GO_0072519))
COL2A1, PARP1, SETD7, SIRT1, SUV39H1, TP53 (set79)
CWC22, EIF4A3, MAGOH, NOM1, RBM8A, UPF3B (eif4aiii)
